Set: GOMF_FIBROBLAST_GROWTH_FACTOR_RECEPTOR_ACTIVITY
Species: Mus musculus
Database: MSigDB 2026.2.Mm, GO molecular function
Description: fibroblast growth factor receptor activity
Exact source: GO:0005007

Members (5):
Fgfr1, Fgfr2, Fgfr3, Fgfr4, Fgfrl1
